Set: PMC6600375 F2
Species: Homo sapiens
Database: Enrichr library PFOCR Pathways 2023
Study: PMC6600375
Set type: genes read from a pathway figure of a published paper
Resource: https://pfocr.wikipathways.org/

Genes (9):
E2F1, TRAF6, DAPK1, SMAD3, XIAP, SMAD2, SMAD4, BIK, CDC25A
